# GTF2IRD2B (GTF2I repeat domain containing 2B)

Organism: Homo sapiens
Source: ChEA3 tissue library, liver
Content: genes co-expressed with the factor in samples of this tissue

Co-expressed genes (300):
VXN, GTF2IRD2, RP5-966M1.6, CSAD, ADHFE1, CYP4F3, PLIN5, F11, PER3, ECHDC2, ENOSF1, LPAL2, SLC6A16, TRPV1, SIRT5, AMY2B, MTARC2, PNPLA7, CAPN3, GTF2IP20, C3P1, BPHL, FTCD, ZNF788P, PFKFB1,
SNX29P2, UBAP1L, GOLGA8N, CYP4F12, ZKSCAN1, ABCA9, RRN3P1, GCKR, ACSM5, EPB41L5, ERMARD, PAN2, FMO3, SLC28A1, SLC25A18, ZNF385B, ARSD, ZMAT1, SHFL, GRB14, NXF5, COQ10A, TMEM198B, DBH, ACSM2B,
CA5A, RP11-419C5.2, KLKB1, ABCG5, AZGP1P1, ADAMTS13, TUBE1, CDH23, SPRYD4, HGFAC, ACADL, GDF7, FAM20A, CYP4V2, BDH1, UPB1, C1RL, PAH, GCGR, TPPP2, SLC25A27, ABCA8, IMPA1, ACSM2A, TRIM66,
PON1, NDRG2, SLC22A25, OGDHL, MLXIPL, CYP4F2, ALDH8A1, MUM1, ACCS, CYP4A11, GTF2IP12, NEIL1, IVD, ITIH4, BHMT2, DMGDH, MLYCD, PBLD, DPYS, AGAP9, ATOSA, PLGLB1, ADH6, GOLGA8J, ACOX2,
TK2, C8B, NR2C1, CLEC4M, ST3GAL6, MASP1, SHLD2P3, NAIP, AGXT2, CYP2C9, SFXN2, TAPT1, SEC31B, MAT1A, SMIM14, GYS2, RAPH1, AZGP1, ZFP1, CLK4, ABCC6P1, AGAP6, STARD5, RIDA, PRKAG2,
ABCA5, CYP2A6, ABCC9, SLC27A5, HAO1, GLYATL1, ASPG, RP11-384K6.6, ABCA10, SLC6A13, PROZ, DHRS1, GLYAT, GRHPR, PLG, EP400P1, NADK2, F12, MOGAT2, CHRNA4, GSDMB, AKR1C6P, AVIL, NIT2, CHRD,
FAAH, C1S, ADH1A, CFHR3, IL27, CYP2C8, ADH1B, LCAT, SLC13A5, N4BP2L1, CHAD, ANGPTL6, AOPEP, BLNK, DHTKD1, RGN, AFM, GFOD2, ZNF700, GBP7, TMEM220, C6, NGFR, C1R, GRAMD1C,
RORC, LONP2, FOLH1, SLC6A12, AR, FYB2, ARMH1, NBPF8, CDO1, HOGA1, SLC22A7, ALDH2, NR1H4, SLC22A1, GPT, CFAP57, CYP3A5, SLC47A1, ABAT, LDHD, GARNL3, MMUT, EHHADH, FOLH1B, TTC36,
SEPTIN4, TDRD6, CDK10, HAAO, PSD4, FAM47E, TNRC6A, FMO4, SNED1, CBR4, NUGGC, SLC17A3, CFHR1, MMAA, ALDH5A1, SLC17A2, AADAT, NUDT7, TNS2, CYP4A22, ANKRD24, AASS, PPARA, FTOP1, UROC1,
PHYKPL, ABCC6, KNG1, VIPR1, ASPA, XDH, HSD17B6, FAHD2A, NR1I2, CACNB2, GLYCTK, GNAO1, IDO2, SCARF1, SCP2, RBL2, COBLL1, C8A, PER2, GHR, PILRB, GOLGA6A, LPA, CYP8B1, RANBP10,
NPIPB15, ADH1C, ZNF493, ACAD10, ZNF684, PARP3, NT5DC1, SHLD2P1, RBP5, BDH2, ADGRA3, RAPGEF4, CLMN, BCKDHB, SULT1A1, RFPL4A, CTD-2299I21.1, C4BPB, CLUHP3, APBA1, ANO1, PRSS53, TTC38, D2HGDH, NPIPB4,
ACBD4, PAIP2B, ABHD18, FXYD1, CFH, SLC25A16, PROC, NSUN6, EPHX2, F9, CFHR2, DHODH, ALDOB, MAN1C1, NAGS, PIPOX, CTSO, CDNF, MICU3, SLC22A3, SEPSECS, ZNF10, SLC16A2, KCNN2, AGXT
